normal growth on sorbitol
Schizosaccharomyces pombe, PomBase single-locus phenotype annotations

A phenotype in which vegetative cell population growth is normal (i.e. indistinguishable from wild type) in a medium containing sorbitol.

Identifier: FYPO:0000961
Synonyms: normal cell population growth in presence of sorbitol; normal cell population growth on glucitol; normal cell population growth on sorbitol; normal vegetative cell population growth on sorbitol
Parent terms: is a normal vegetative cell population growth

Genes whose perturbation gives this phenotype (52):
- smp2 (protein smp2): smp2delta (deletion, microscopy) PMID:30925937
- fsv1 (SNARE Stx8): fsv1delta (deletion, cell growth assay) PMID:33788833
- pck2 (protein kinase C Pck2): pck2delta (deletion, cell growth assay) PMID:11263963
- ell1 (RNA polymerase II transcription elongation factor Ell1): ell1delta (deletion, cell growth assay) PMID:29043956
- pmr1 (P-type calcium transport ATPase Pmr1): cps5-138 (partial_amino_acid_deletion, Not assayed or wild type, cell growth assay) PMID:15470240
- spt8 (SAGA complex subunit Spt8): sep9-307 (partial_nucleotide_deletion, Not assayed or wild type, cell growth assay) PMID:10392445
- smp4 (protein Smp4): smp4delta (deletion, microscopy) PMID:30925937
- sep1 (DNA-binding forkhead transcription factor Sep1): sep1-1 (unknown, Not assayed or wild type, cell growth assay) PMID:8505375
- med8 (RNA polymerase II mediator complex subunit Med8): sep15-598 (unknown, Not assayed or wild type, cell growth assay) PMID:10392445
- lcf1 (long-chain-fatty-acid-CoA ligase Lcf1): lcf1delta (deletion, cell growth assay) PMID:12684881
- ecl1 (extender of chronological lifespan protein Ecl1): ecl1delta (deletion, cell growth assay) PMID:18422613
- san1 (RING finger protein): san1delta (deletion, cell growth assay) PMID:21324894
- sst4 (ESCRT 0 complex subunit sst4): sst4delta (deletion, cell growth assay) PMID:33788833
- fft2 (protein Fft2): fft2delta (deletion, cell growth assay) PMID:28218250
- vps35 (retromer complex subunit Vps35): vps35delta (deletion, cell growth assay) PMID:33788833
- plb1 (lysophospholipase 1): plb1delta (deletion, cell growth assay) PMID:36112198
- ish1 (nuclear envelope Ish domain protein Ish1): ish1delta (deletion, cell growth assay) PMID:11751918
- med18 (mediator complex subunit Med18): sep11-556 (unknown, Not assayed or wild type, cell growth assay) PMID:10392445
- tor1 (TORC2 serine/threonine protein kinase Tor1): tor1-T1972A (amino_acid_mutation, Not assayed or wild type, cell growth assay) PMID:24247430; tor1-T1972D (amino_acid_mutation, Not assayed or wild type, cell growth assay) PMID:24247430
- cgs1 (cAMP-dependent protein kinase regulatory subunit Cgs1): cgs1delta (deletion, cell growth assay) PMID:36112198
- hmt2 (sulfide-quinone oxidoreductase): hmt2-E396K (amino_acid_mutation, Not assayed or wild type, cell growth assay) PMID:10224084
- cfr1 (CHS5-like protein Cfr1): cfr1delta (deletion, cell growth assay) PMID:34349749
- cpc2 (40S ribosomal protein RACK1): cpc2delta (deletion, cell growth assay) PMID:11263963; cpc2delta (deletion, cell growth assay) PMID:19625445
- txc1 (poteasome interacting protein Txc1): txc1delta (deletion, cell growth assay) PMID:21091378
- elp3 (elongator complex histone acetyltransferase subunit Elp3): elp3delta (deletion, cell growth assay) PMID:22768388
- pka1 (cAMP-dependent protein kinase catalytic subunit Pka1): pka1delta (deletion, cell growth assay) PMID:36112198; pka1delta (deletion, cell growth assay) PMID:34086083
- tsn1 (translin): tsn1delta (deletion, cell growth assay) PMID:18062930
- gpd2 (glycerol-3-phosphate dehydrogenase Gpd2): gpd2delta (deletion, cell growth assay) PMID:8704325
- mug14 (adducin, involved in actin cytoskeleton organization): mug14delta (deletion, cell growth assay) PMID:34086083
- pmp31 (plasma membrane proteolipid Pmp31): pmp31delta (deletion, cell growth assay) PMID:16603158
- SPOM_SPBC409.08 (spermine family transporter): SPBC409.08delta (deletion, cell growth assay) PMID:27188733
- med31 (mediator complex subunit Med31): sep10-412 (unknown, Not assayed or wild type, cell growth assay) PMID:10392445
- fft3 (protein Fft3): fft3delta (deletion, cell growth assay) PMID:28218250
- fil1 (zf-GATA type transcription factor): fil1delta (deletion, cell growth assay) PMID:33313903
- sfh1 (RSC complex subunit Sfh1): sfh1-7 (amino_acid_mutation, Not assayed or wild type, cell growth assay) PMID:30155942; sfh1-13 (amino_acid_mutation, Not assayed or wild type, cell growth assay) PMID:30155942; sfh1-12 (amino_acid_mutation, Not assayed or wild type, cell growth assay) PMID:30155942
- gsk3 (serine/threonine protein kinase Gsk3): gsk3delta (deletion, cell growth assay) PMID:8524294
- pyp2 (protein tyrosine phosphatase Pyp2): pyp2-LF (partial_amino_acid_deletion, Overexpression, cell growth assay) PMID:23690545
- pmp3 (plasma membrane proteolipid Pmp3): pmp3delta (deletion, cell growth assay) PMID:16603158
- par2 (serine/threonine protein phosphatase PP2A regulatory subunit B-56 Par2): par2delta (deletion, cell growth assay) PMID:10757751
- fft1 (histone chaperone/ATP-dependent chromatin remodeller Fft1): fft1delta (deletion, cell growth assay) PMID:28218250
- par1 (serine/threonine protein phosphatase PP2A regulatory subunit B-56 Par1): par1delta (deletion, cell growth assay) PMID:10757751
- txl1 (thioredoxin-1-like protein Txl1): txl1delta (deletion, cell growth assay) PMID:21091378
- SPOM_SPAC9.02C (polyamine N-acetyltransferase): SPAC9.02cdelta (deletion, cell growth assay) PMID:27188733
- tfx1 (translin family protein): tfx1delta (deletion, cell growth assay) PMID:18062930
- alg11 (GDP-Man:Man3GlcNAc2-PP-Dol alpha-1,2-mannosyltransferase Alg11): gmd3- (unknown, Not assayed or wild type, cell growth assay) PMID:11015724
- rst2 (DNA-binding transcription factor, glucose starvation sensing, Rst2): rst2delta (deletion, cell growth assay) PMID:36112198
- msy2 (MS ion channel protein 2): msy2+ (wild_type, Overexpression, cell growth assay) PMID:22910366
- cyr1 (adenylate cyclase): cyr1delta (deletion, cell growth assay) PMID:36112198; git2-1 (partial_nucleotide_deletion, Not assayed or wild type, cell growth assay) PMID:15189983
- SPOM_SPBC30B4.09 (uncharacterized protein): SPBC30B4.09delta (deletion, microscopy) PMID:30925937
- smp1 (protein Smp1): smp1delta (deletion, microscopy) PMID:30925937
- msy1 (MS ion channel protein 1): msy1+ (wild_type, Overexpression, cell growth assay) PMID:22910366; msy1delta (deletion, cell growth assay) PMID:22910366
- myo1 (myosin I myo1): myo1delta (deletion, cell growth assay) PMID:11260263
